negative regulation of oxidative stress-induced intrinsic apoptotic signaling pathway
Homo sapiens, Gene Ontology annotations

Any process that stops, prevents or reduces the frequency, rate or extent of an oxidative stress-induced intrinsic apoptotic signaling pathway.

Identifier: GO:1902176
Synonyms: down regulation of intrinsic apoptotic signaling pathway in response to oxidative stress; down-regulation of intrinsic apoptotic signaling pathway in response to oxidative stress; downregulation of intrinsic apoptotic signaling pathway in response to oxidative stress; negative regulation of intrinsic apoptotic signaling pathway in response to oxidative stress
Parent terms: is a regulation of oxidative stress-induced intrinsic apoptotic signaling pathway; is a negative regulation of intrinsic apoptotic signaling pathway
Regulates: negatively regulates intrinsic apoptotic signaling pathway in response to oxidative stress
Child terms with annotated genes: negative regulation of oxidative stress-induced neuron intrinsic apoptotic signaling pathway (15); negative regulation of intrinsic apoptotic signaling pathway in response to hydrogen peroxide (8)
Aspect: biological process
Evidence codes: IBA biological aspect of ancestor; IDA direct assay; IEA electronic annotation; IMP mutant phenotype; ISS sequence or structural similarity; NAS non-traceable author statement

Genes annotated directly (17):
- HSPB1 (heat shock protein family B (small) member 1): involved in, IDA PMID:20178975; ISS; IEA
- HTRA2 (HtrA serine peptidase 2): involved in, NAS PMID:18221368
- NOL3 (nucleolar protein 3): involved in, IDA PMID:15004034
- GATA4 (GATA binding protein 4): acts upstream of, ISS (occurs in cardiac muscle cell)
- MIR29B1 (microRNA 29b-1): involved in, IDA (occurs in trabecular meshwork cell) PMID:19956414
- NFE2L2 (NFE2 like bZIP transcription factor 2): involved in, IMP (occurs in endothelial cell of umbilical vein) PMID:23043106
- NME5 (NME/NM23 family member 5): involved in, IBA
- BAG5 (BAG cochaperone 5): involved in, IDA PMID:24475098
- PPIA (peptidylprolyl isomerase A): involved in, IMP PMID:26095851
- MAPK7 (mitogen-activated protein kinase 7): involved in, IMP (occurs in endothelial cell of umbilical vein) PMID:23043106
- PARK7 (Parkinsonism associated deglycase): acts upstream of, IDA (part of cellular response to glyoxal) PMID:22523093
- SIRT1 (sirtuin 1): involved in, IMP PMID:17317627
- MIR19A (microRNA 19a): acts upstream of, ISS (occurs in cardiac muscle cell)
- AKT1 (AKT serine/threonine kinase 1): involved in, NAS PMID:16604263
- FYN (FYN proto-oncogene, Src family tyrosine kinase): involved in, IEA; ISS (has input NOX4; occurs in cardiac muscle cell) PMID:27525436
- SOD2 (superoxide dismutase 2): involved in, IMP PMID:12551919
- INS (insulin): involved in, NAS PMID:16604263

Further genes annotated to more specific terms (18):
ATF4 CA3 CTNNB1 FBXO7 FGF2 FZD1 HIF1A IL10 MIR133A1 MIR195 MIR92A1 NONO PINK1 PRKN PYCR1 RACK1 TRAP1 WNT1
